Caudatin
Homo sapiens, miEAA, SM2miR mature

microRNAs (3):
- hsa-miR-21-5p
- hsa-let-7a-5p
- hsa-miR-372-3p
